Organism: Mus musculus
Source: MSigDB 2026.2.Mm, Mammalian Phenotype Ontology

Members (5):
Dbt, Gls2, Asl, Otc, Slc38a4

Gene list: MP_ABNORMAL_CIRCULATING_GLUTAMINE_LEVEL
anomaly in the amount per unit of blood of glutamine, a non-essential alpha-amino acid synthesized from glutamate and ammonia that may become conditionally essential in hypercatabolic states
Exact source: MP:0030708
